Fibroblast growth factor-21 (FGF21)
Therapeutic Target Database, clinical trial target

Gene: FGF21
Synonyms: UNQ3115/PRO10196; Fibroblast growth factor 21; FGF-21
Class: Growth factor
Function: Activity requires the presence of KLB. Stimulates glucose uptake in differentiated adipocytes via the induction of glucose transporter SLC2A1/GLUT1 expression (but not SLC2A4/GLUT4 expression).

Drugs by highest clinical status
Phase 3: Pegozafermin
Phase 2: BMS-986036 (agonist)
Phase 1: PF-05231023
Discontinued in Phase 1/2: FGF-21 (agonist)
